microRNA set: group III metabotropic glutamate receptor activity (GO:0001642)
Species: Homo sapiens
Database: miEAA, GO Annotations indirect mature

microRNAs (8):
hsa-miR-34a-5p hsa-miR-34c-5p hsa-miR-6881-3p hsa-miR-877-3p hsa-miR-491-3p hsa-miR-26b-5p hsa-miR-6780a-3p hsa-miR-7111-3p
